# terminal web

Organism: Mus musculus
Source: Gene Ontology annotations
Aspect: cellular component
Evidence codes: IDA direct assay; ISO sequence orthology; ISS sequence or structural similarity

An actin-rich cytoskeletal network located beneath the microvilli of the apical plasma membrane of polarized epithelial cells. In addition to actin filaments, the terminal web may contain actin-binding proteins, myosin motor proteins, and intermediate filaments. The terminal web can function as a contractile structure that influences the spatial distribution of microvilli as well as the development and morphogenesis of tissues containing polarized epithelial cells.

Genes annotated directly (5):
- Cobl (cordon-bleu WH2 repeat): located in, IDA (part of enterocyte) PMID:22114352
- Hfe (homeostatic iron regulator): located in, ISO
- Krt19 (keratin 19): located in, IDA (part of enterocyte) PMID:19321664
- Pls1 (plastin 1 (I-isoform)): located in, IDA (part of enterocyte) PMID:19321664
- Vcl (vinculin): located in, ISS

Identifier: GO:1990357
Parent terms: is a cortical actin cytoskeleton
